# renal cortical venous system

Organism: Mus musculus
Source: Alliance of Genome Resources curated wild-type expression
Aspect: anatomical structure

Genes expressed here (14):
- Aqp1 (aquaporin 1): (TS28, RNA in situ)
- Bcl6b (B cell CLL/lymphoma 6, member B): (TS23, RNA in situ)
- Cdh11 (cadherin 11): (TS28, RNA in situ)
- Cldn6 (claudin 6): (TS23, RNA in situ)
- Itga7 (integrin alpha 7): (TS28, RNA in situ)
- Lrp2 (low density lipoprotein receptor-related protein 2): (TS23, immunohistochemistry)
- Mgp (matrix Gla protein): (TS23, RNA in situ)
- Mmrn1 (multimerin 1): (TS23, RNA in situ)
- Pecam1 (platelet/endothelial cell adhesion molecule 1): (TS28, RNA in situ); (TS26, RNA in situ)
- Sox18 (SRY (sex determining region Y)-box 18): (TS23, RNA in situ)
- Sox7 (SRY (sex determining region Y)-box 7): (TS23, RNA in situ)
- Sparc (secreted acidic cysteine rich glycoprotein): (TS23, RNA in situ)
- Thbd (thrombomodulin): (TS28, immunohistochemistry) PMID:28306049
- Vim (vimentin): (TS26, RNA in situ)

Further genes annotated to more specific terms (2):
- Acta2 (actin alpha 2, smooth muscle, aorta)
- Lyve1 (lymphatic vessel endothelial hyaluronan receptor 1)

Identifier: EMAPA:28152
Parent terms: part of renal cortical vasculature
Child terms with annotated genes: arcuate vein (3)
